Organism: Homo sapiens
Source: DGIdb

Targets (20):
- ABL1 (ABL proto-oncogene 1, non-receptor tyrosine kinase): CGI
- ALK (ALK receptor tyrosine kinase): JAX-CKB
- ATM (ATM serine/threonine kinase): JAX-CKB
- BCL2 (BCL2 apoptosis regulator): inhibitor; CGI, CIViC, ChEMBL, GuideToPharmacology, TTD
- BCL2L1 (BCL2 like 1): inhibitor; GuideToPharmacology
- BCL2L2 (BCL2 like 2): inhibitor; GuideToPharmacology
- BRAF (B-Raf proto-oncogene, serine/threonine kinase): JAX-CKB
- FLT3 (fms related receptor tyrosine kinase 3): CGI, FDA, JAX-CKB, PharmGKB
- IDH1 (isocitrate dehydrogenase (NADP(+)) 1): CGI, CIViC, FDA, JAX-CKB, PharmGKB
- IDH2 (isocitrate dehydrogenase (NADP(+)) 2): CGI, CIViC, FDA, JAX-CKB, PharmGKB
- IGH (immunoglobulin heavy locus): FDA
- KDM6A (lysine demethylase 6A): CIViC
- KIT (KIT proto-oncogene, receptor tyrosine kinase): JAX-CKB
- KMT2A (lysine methyltransferase 2A): JAX-CKB
- MCL1 (MCL1 apoptosis regulator, BCL2 family member): inhibitor; GuideToPharmacology
- NPM1 (nucleophosmin 1): FDA, PharmGKB
- NRAS (NRAS proto-oncogene, GTPase): JAX-CKB
- PIK3CA (phosphatidylinositol-4,5-bisphosphate 3-kinase catalytic subunit alpha): JAX-CKB
- PTEN (phosphatase and tensin homolog): JAX-CKB
- TP53 (tumor protein p53): FDA, JAX-CKB, PharmGKB

Compound: VENETOCLAX
